46 XX gonadal dysgenesis
Xenopus laevis, Alliance of Genome Resources disease annotations

A gonadal dysgenesis that is characterized by the lack of functional ovaries to induce puberty in an otherwise 46,XX female.

Identifier: DOID:14450
Synonyms: Gonadal Dysgenesis, XX Type; Ovarian Dysgenesis; Pure Gonadal Dysgenesis, 46,XX; XXGD; XX Gonadal Dysgenesis
Parent terms: is a gonadal dysgenesis; is a 46, XX Disorders of Sex Development; is a Primary Ovarian Failure
Child terms with annotated genes: ovarian dysgenesis 9 (1); ovarian dysgenesis 10 (1); ovarian dysgenesis 2 (1); ovarian dysgenesis 3 (1); ovarian dysgenesis 4 (1); ovarian dysgenesis 6 (1); ovarian dysgenesis 7 (1); ovarian dysgenesis 8 (1); 46,XX sex reversal 2 (2)
Evidence codes: IEA electronic annotation

Associated genes (2):
- hrob.L (homologous recombination factor with OB-fold L homeolog): implicated via orthology, IEA based on HROB (Hsa)
- hrob.S (homologous recombination factor with OB-fold S homeolog): implicated via orthology, IEA based on HROB (Hsa)

Further genes annotated to more specific terms (10):
- psmc3ip.L (PSMC3 interacting protein L homeolog)
- nup107.S (nucleoporin 107kDa S homeolog)
- zswim7.L (zinc finger, SWIM-type containing 7 L homeolog)
- bmp15.L (bone morphogenetic protein 15 L homeolog)
- spidr.L (scaffold protein involved in DNA repair L homeolog)
- esr2.L (estrogen receptor 2 L homeolog)
- mcm9.L (minichromosome maintenance 9 homologous recombination repair factor L homeolog)
- sox9.L (SRY-box 9 L homeolog)
- sox9.S (SRY-box 9 S homeolog)
- mrps22.L (mitochondrial ribosomal protein S22 L homeolog)
